Set: fibrosarcoma of bone
Species: Homo sapiens
Database: Harmonizome dataset DISEASES Text-mining Gene-Disease Association Evidence Scores
Set type: disease
Association: gene-disease associations from automated text-mining of biomedical literature
Measurement: association by text-mining

Genes (16):
ING1, PDGFRA, KDR, PDGFRB, PTER, STARD13, SATB2, NFATC2, CDKN2A, MYC, CHD1L, MDM2, CDK4, RB1, MUC4, HRAS
